Ncam1
Mus musculus, miEAA, NPInter mature

microRNAs (18):
mmu-miR-105, mmu-miR-124-3p, mmu-miR-128-3p, mmu-miR-148a-3p, mmu-miR-148b-3p, mmu-miR-152-3p, mmu-miR-1958, mmu-miR-1970, mmu-miR-350-3p, mmu-miR-377-3p, mmu-miR-425-3p, mmu-miR-489-3p, mmu-miR-653-5p, mmu-miR-6539, mmu-miR-742-3p, mmu-miR-770-3p, mmu-miR-876-3p, mmu-miR-878-3p
